Gene list: Syndecan/Neurexin domain
Species: Homo sapiens
Database: Harmonizome dataset InterPro Predicted Protein Domain Annotations
Link: https://www.ebi.ac.uk/interpro/entry/IPR027789
Set type: protein domain
Association: protein-protein domain associations by sequence similarity to domain signatures
Measurement: association by computational motif search

Genes (7):
- NRXN1 (neurexin 1)
- NRXN2 (neurexin 2)
- NRXN3 (neurexin 3)
- SDC1 (syndecan 1)
- SDC2 (syndecan 2)
- SDC3 (syndecan 3)
- SDC4 (syndecan 4)
